Organism: Homo sapiens
Source: Harmonizome dataset CCLE Cell Line Gene Expression Profiles
Set type: cell line
Association: gene-cell line associations by differential expression of gene across cell lines
Measurement: gene expression by microarray

High expression (451):
DPPA4, NKAPL, USP29, TTC9C, ABLIM1, REC8, LOC100499194, CLEC4M, CARNS1, CYP21A2, CATSPERE, FGF18, CCDC120, HHLA1, NPHS2, PHACTR4, FLJ13224, TRAV27, LINC00485, GLIS3-AS1, PYGM, HRH2, AFAP1L2, USP11, TRAV40,
LOC100506446, CCDC42, MRAS, TEX38, ZNF415, SAP25, WNT8B, RAB11FIP2, LMAN1L, FAM90A1, ZDHHC19, LOC100506122, CLPS, FGF6, MST1, FLJ20712, THAP8, OPRPN, MYRF, NANOS3, FKBP6, KLHL31, ARAF, SLC7A7, PDZD7,
ZNF362, SRD5A2, CDK16, OR10H2, APLP1, TUBA8, RFPL3, ADRA2B, LYG2, NAXE, SERPINB12, GRM5, LOC100506675, CDK18, CELA2B, HIF3A, PDE1B, GARIN5A, AFDN-DT, NLRP2, TRDN, GJA4, TMEM88, ZNF274, RASL12,
PATE2, CHRND, PCDHGA1, KCNJ1, LOC151174, CYP2A13, LINC00293, LOC143188, AIF1L, DTX2P1-UPK3BP1-PMS2P11, CLDN15, LOC100379224, C3orf49, SFRP5, PCDHGB6, AQP6, C1QTNF7, COL26A1, GALP, FABP2, R3HDML, POP4, SLC14A2, DRC11, LOC285095,
CACNA1G, NPHP3-AS1, ZNF300P1, SYCE1, ASPDH, PYY2, RIPOR3, OR3A1, LOC100506489, LOC100507277, LRP2, TRAJ28, PRR32, SLCO6A1, ZNF182, TUT1, HCN2, HTRA4, SLC12A3, PCAT4, CCDC146, PRAMEF11, ENTREP2, KCNA7, ZNF334,
CARD18, COMMD1, FILIP1, LOC100506319, MGAT3, BCAM, GSC2, LOC728485, C20orf144, GIPR, NDN, LYG1, AFDN, PSTK, GABARAPL3, PPP1R13B, GJA8, TREML1, CDO1, LOC100129098, LINC00475, LOC100130502, ANO7, IMPG2, ACRV1,
LOC100505555, LOC100268168, GRIP2, PTH2R, GPHB5, CPLANE2, MYRF-AS1, CRB2, FAM181A, KCNQ1OT1, LPIN3, DLGAP3, BEST2, VWF, ITLN1, NPAS3, TMEM151A, CSN3, PZP, WNT2B, SMYD1, SLC22A14, STAC2, EYA4, LOC100507654,
NTN3, KRTAP8-1, ZNF585B, FYB2, LOC400620, LRRN2, IL17C, TSC2, ZNF208, CRYGC, NDUFB11, SCTR, SH2D6, IFI6, LOC100507530, SLC49A3, DIS3L2, MRGPRX4, TIGD7, CHODL, LIFR-AS1, FGF3, GARIN2, ANAPC13, KAAG1,
WLS, RFX1, EYS, NMRK2, ZNF302, CCDC13, TMPRSS6, SCAF1, LHCGR, CAPNS1, OSBPL9, LOC286177, LOC441179, ITIH5, MORN5, AMPD2, LINC01558, ODAD3, TMOD1, UVRAG-DT, LRRC7, PCDH11Y, ADAM5, TFAP4, ISG15,
RPUSD1, LYZL4, NECTIN2, FAM186A, LOC100287576, SYT2, URI1, PARD3B, PP12613, FRMD8P1, SP110, METTL21EP, LOC100130700, AGO1, APOC3, HYDIN, ATG4B, AKAP6, ERVFRD-1, PNKD, MBL1P, RBM46, UXT, PLEKHG2, RAB17,
ITIH6, OR8B8, LOC100507630, TBR1, BTF3L4, CNTN5, TBX6, ASIP, WDR62, SLC4A1, SLC25A18, ZNF816, USF2, RTP1, LIN28A, USHBP1, TLL1, ADPRS, OR1C1, WTIP, CACNG1, ZDHHC8BP, PRLH, GABRR1, ZNF865,
LOC100505650, LOC100506813, ERBB4, NUP210P1, FAM181A-AS1, EMX2, B4GALNT3, ARL8A, OR3A2, SSC4D, CELA3B, DOK7, GPHA2, LOC286370, FGF21, EDN2, TDRD10, LOC148696, ZSWIM2, PCDHGB5, DNMT3L, HIP1R, C17orf78, EXD1, BEND2,
LOC100130987, SYNPO, PKHD1, RBMY2FP, STKLD1, ATP2B2, SOX17, ERVV-1, EMX2OS, APOA1, DNAH3, GARNL3, POLR2G, HPYR1, ISYNA1, IFI44L, COL25A1, RASL10B, PTGIS, MYL7, CLDN16, CFAP221, ZNF585A, AIFM3, HSPA2,
PKNOX1, TRIM62, HDAC11, WNT8A, SMR3B, GRIN3B, RAX, IRF9, CXCL10, HAND1, TAS2R40, SCNN1G, VWA5B2, CCL7, LRFN1, NOL4L, GALNT8, DHRS12, CAPN10, CFAP410, USP40, PEBP4, COL9A2, C22orf42, LRCH2,
AGRN, FAM47B, SHE, IGLV3-10, PCDHGA9, TBX4, MYOZ3, AGER, DHH, F9, ZIC4, BCAR1, RNF151, GPR31, CHD5, FCGR3B, DDX25, IGLV4-3, PDZRN4, ANKRD13C-DT, LOC100505711, NPFF, KLHL10, OR1D2, PCDHGC5,
LOC100130111, NEUROD4, RBMS1, IRGC, SULT4A1, DXO, FBP2, RHBG, KCNIP4, IGFALS, RBM42, CFAP157, PLCG1, TSACC, ASPHD1, KIF25-AS1, MYOM1, LSS, HNRNPUL2, MYCNOS, ZNHIT1, LILRB3, ZSCAN18, OPRM1, MLN,
CDC25B, CACHD1, KLK13, AOC4P, SLC6A12, SPATA19, CATSPERT, ARHGAP23, CHRNA2, NPR1, TREM2, LOC643733, NLGN3, CBY2, OR1A1, DYDC1, PLSCR2, SSX3, FLG, KRT83, RTBDN, B3GNT4, IFNA6, RAPGEF3, ADCY8,
LOC400548, TPRG1L, OCEL1, GPR173, ZNRF4, HRH3, TPK1, BEX3, DZIP3, PCDHGA11, EMX1, AGO3, TRIM46, SLPI, ADAMTS5, PRNT, HP, SLC25A13, DPPA2, KPLCE, ECSCR, GUCY1B2, DEUP1, TCL6, PANX3,
SLC25A5-AS1

Low expression (236):
NDUFAF1, C8orf76, MRPL13, ZMYM2, DERL1, PSPC1, UBR5, PSMD8, PTDSS1, AZIN1, MED30, SESTD1, PMEL, TAB3, PUF60, MTDH, STIM1, ZNF7, NAP1L4, FAM24A, ZMYM5, CSN1S1, TMEM68, SLC38A11, PDE7A,
KIAA0930, BTF3P11, KATNBL1, TMED2, WWP1, RIDA, TBC1D31, CNNM2, HNRNPF, MPHOSPH8, LRRC37B, SLC35B2, TNIP3, RBIS, TAOK3, DGKZ, CYC1, EIF3E, PSMA1, ZFX, SLC35A5, WEE1, SLC39A12, MRM3, FNBP4,
MTFR1, ZNF417, ZNF576, UTP23, MTMR6, RNF139, SLC25A32, ABCB10, NUP160, C5AR1, MIR29C, RRM2B, TTC19, EXT2, PVT1, NUDT2, BUB3, PTPMT1, API5, TPRA1, ZFAND1, DEDD2, HPCAL1, PRPS2, MIER3,
AMFR, C1QBP, CFLAR-AS1, CAT, SLITRK3, NDUFB9, AGO2, METTL15, ZNF408, MTERF3, FAM219B, GLOD4, EXOSC6, KLHL42, EIF2S3, AKAP10, PLEKHF2, BTF3, ARFGEF1, ABHD5, METTL16, MAB21L1, ANAPC11, NACA2, EN2,
LMBRD2, INPP5E, AMH, CSPP1, RAD21, PSMC3, TBK1, WASHC5, FAP, NUDT4, SCAMP1, HLA-F-AS1, EIF3K, PRSS3P2, FBXO3, PRKAR2A, LNPK, PHF20L1, TPST2, SPTLC1, CTR9, HCG9, FGFR1OP2, NACA4P, RPL30,
ARMC1, SENP1, ZCCHC4, SMIM21, LIN7C, EIF5A, GML, TRAM1, SPRR2C, SNUPN, NAT10, AMBRA1, DENND1B, ABHD2, SOX7, REX1BD, CENPH, NEMP1, TRAF1, TMEM11, SLC52A2, CAMKK2, ZBTB6, MED14, TEX19,
INTS8, TEP1, NUP50, TMEM70, NEDD1, RPS19, USP47, MAPK8, FBXL20, EEF1AKMT2, ZNF491, SP2, SPAG9, SULT1A1, FBXL6, DHRS7, NDUFAF6, IPO7, DGCR11, XRCC4, BRIP1, SLC39A2, MATCAP1, COLEC11, SMIM15,
CMAS, TALDO1, NR1I3, NUDCD1, RAB37, LOC100286925, NEUROG2, ELP4, COL17A1, TUBA4B, TRIM65, ATP6V1G3, MGC12916, LOC400099, SNX16, MYBBP1A, ANKRD40, CHRM2, RAB11A, UBE2D1, POFUT3, LOC100506172, COMMD5, PDCD7, RTF1,
ANKRA2, SPRYD7, KRT6B, COPS5, PSMD13, ZNF587, SLC10A2, KICS2, DDB2, SGPP1, MRPL18, STX19, MOB2, MRPL58, LDAF1, POLK, CALCOCO2, DUSP10, SEC22C, HCCS, TMEM181, TXN, PPY, UBE2L3, EFR3A,
RPL8, CYRIB, VPS53, CCL8, NCBP1, RASL11A, TMEM151B, B3GAT1, POP1, BDP1, SLK

Set: COV318
cell line derived from ovary (Cancer Cell Line Encyclopedia)
